CSK
Homo sapiens, miEAA, NPInter mature

microRNAs (41):
- hsa-miR-508-3p
- hsa-miR-4323
- hsa-miR-346
- hsa-miR-1286
- hsa-miR-4298
- hsa-miR-296-3p
- hsa-miR-151a-3p
- hsa-miR-148a-3p
- hsa-miR-141-3p
- hsa-miR-365a-3p
- hsa-miR-130b-3p
- hsa-miR-2277-3p
- hsa-miR-301a-3p
- hsa-miR-454-3p
- hsa-miR-665
- hsa-miR-148b-3p
- hsa-miR-545-3p
- hsa-miR-660-5p
- hsa-miR-485-3p
- hsa-miR-602
- hsa-miR-365b-3p
- hsa-miR-1180-3p
- hsa-miR-301b-3p
- hsa-miR-4295
- hsa-miR-130a-3p
- hsa-miR-578
- hsa-miR-152-3p
- hsa-miR-643
- hsa-miR-376a-5p
- hsa-miR-615-3p
- hsa-miR-10b-3p
- hsa-miR-487b-3p
- hsa-miR-744-3p
- hsa-miR-2110
- hsa-miR-138-1-3p
- hsa-miR-184
- hsa-miR-1252-5p
- hsa-miR-1302
- hsa-miR-605-5p
- hsa-miR-3154
- hsa-miR-3148
